# positive regulation of endocytic recycling

Organism: Rattus norvegicus
Source: Gene Ontology annotations
Aspect: biological process
Evidence codes: IEA electronic annotation; ISO sequence orthology; ISS sequence or structural similarity

Any process that activates or increases the frequency, rate or extent of endocytic recycling.

Genes annotated directly (6):
- Actn2 (actinin alpha 2): involved in, IEA; ISO
- Ehd1 (EH-domain containing 1): involved in, ISS; IEA; ISO
- Ehd2 (EH-domain containing 2): involved in, ISS; IEA; ISO
- Eipr1 (EARP complex and GARP complex interacting protein 1): involved in, ISS; IEA; ISO
- Pla2g4e (phospholipase A2, group IVE): involved in, ISO
- Sorl1 (sortilin related receptor 1): involved in, IEA; ISO

Further genes annotated to more specific terms (3):
- Akap5 (A-kinase anchoring protein 5)
- Zdhhc2 (zDHHC palmitoyltransferase 2)
- Commd1 (copper metabolism domain containing 1)

Identifier: GO:2001137
Parent terms: is a positive regulation of intracellular transport; is a regulation of endocytic recycling
Regulates: positively regulates endocytic recycling
Child terms with annotated genes: positive regulation of endosome to plasma membrane protein transport (3)
